Organism: Homo sapiens
Source: MSigDB 2026.2.Hs, GO biological process

Members (290):
ACTL6A, ACTR5, ACTR8, ACVRL1, ADRA2A, AFG2A, AFG2B, AGER, AICDA, AIRIM, AKTIP, ANKRD17, ASCC1, ASCC2, ASCC3, ASF1A, ATAD5, ATF1, ATR, ATRX, BARD1, BAZ1A, BCL6, BLM, BOD1L1,
BRCA1, BRCA2, BRPF3, CACYBP, CARM1, CCNA2, CDC25A, CDC34, CDC45, CDC6, CDC7, CDK1, CDK2, CDK2AP1, CDK9, CDKN1A, CDKN1B, CDT1, CENPS, CENPX, CHEK1, CHRAC1, CHTF18, CHTF8, CINP,
CTBP1-DT, CTC1, CUL2, CUL4A, CUL4B, DACH1, DBF4, DBF4B, DDB1, DDX11, DHFR, DHFRP1, DHX9, DNA2, DONSON, DSCC1, DTL, DUT, DYNLL1, E2F7, E2F8, EGFR, EHMT2, ELOB, ELOC,
EME1, EME2, ENDOG, ENPP7, EREG, ESCO1, ESCO2, ETAA1, EXD2, EXO1, FAAP20, FAF1, FAM111A, FAM111B, FANCM, FBH1, FBXO5, FEN1, GDF2, GEN1, GINS1, GINS2, GINS3, GINS4, GLI1,
GLI2, GMNC, GMNN, GRWD1, GTPBP4, HCRT, HELB, HLTF, ID3, ING5, INO80, INO80B, INO80C, INO80D, INO80E, JADE1, JADE2, JADE3, KAT7, KCTD13, KHDC3L, KIN, LIG1, LIG3, LRR1,
LRWD1, MAD2L2, MCIDAS, MCM10, MCM2, MCM3, MCM4, MCM5, MCM6, MCM7, MCM8, MCM9, MCMBP, MCRS1, MEAF6, METTL4, MGME1, MMS22L, MRE11, MSH2, MUS81, NAP1L1, NBN, NFRKB, NOC3L,
NPM2, NT5M, NUCKS1, NUGGC, NYNRIN, OBI1, OOEP, ORC1, ORC2, ORC3, ORC4, ORC5, ORC6, PARP1, PARP10, PCLAF, PCNA, PDS5A, PHIP, PNKP, POLA1, POLA2, POLB, POLD1, POLD2,
POLD3, POLD4, POLDIP2, POLE, POLE2, POLE3, POLE4, POLG, POLG2, POLH, POLI, POLK, POLL, POLN, POLQ, POLRMT, PRIM1, PRIM2, PRIMPOL, PTK6, PTMS, PURA, RAD17, RAD18, RAD50,
RAD51, RAD51C, RBBP6, RBBP8, RBMS1, RBX1, RCHY1, RECQL, RECQL4, RECQL5, REV1, REV3L, RFC1, RFC2, RFC3, RFC4, RFC5, RFWD3, RNASEH1, RNASEH2A, RPA1, RPA2, RPA3, RPA4, RRM1,
RRM2B, RTEL1, RUVBL1, RUVBL2, S100A11, SAMHD1, SET, SETMAR, SHMT1, SLFN11, SLX1A, SLX1B, SLX4, SMARCA5, SMARCAL1, SMC3, SPRTN, SSBP1, STN1, TBRG1, TERF1, TERF2, TFPT, TICRR, TIMELESS,
TIPIN, TK1, TNFAIP1, TONSL, TOP1, TOP1MT, TOPBP1, TRAIP, TREX1, TSPYL2, TWNK, TYMS, UBE2A, UBE2B, UBE2N, UBE2V1, UBE2V2, UCHL5, UCN, UPF1, USP1, USP10, USP37, USP43, VCP,
WAPL, WDHD1, WDR18, WDR33, WEE1, WIZ, WRN, WRNIP1, XRCC3, YY1, ZBTB1, ZBTB38, ZNF365, ZPR1, ZRANB3

Gene list: GOBP_DNA_REPLICATION
DNA replication
Exact source: GO:0006260
